# ZNF181 human tf ARCHS4 coexpression

Organism: Homo sapiens
Source: Enrichr library ARCHS4 TFs Coexp
Set type: genes whose expression correlates most with the named gene across public RNA-seq samples
Resource: http://amp.pharm.mssm.edu/archs4

Genes (299):
AC004980.9, AC010132.11, ACADM, ACTR6, AFF3, AKAP7, AKAP9, AL023806.1, AMN1, ANAPC10, ANAPC13, ANGPTL5, ANK2, ANKRD20A19P, ANKRD20A5P, ANKRD36C, AQP11, ARF4, ARL17B, ARPP21, ASF1A, ASXL3, ATCAY, ATF7IP, ATP5PDP2,
B3GALNT2, BAG5, BBS1, BCAS2, BMP8B, BNIP3P13, BP-2189O9.2, BRAFP1, BRWD1, BTF3L4, C18orf32, C2CD5, C9orf72, CALM2, CARF, CBR3, CCDC66, CCDC88A, CCDC90B, CCSER1, CENPQ, CEP15, CEP85L, CH17-39B16.1, CHL1,
CLGN, CLHC1, CLLU1, CLRN1, CNTNAP3, CREBZF, CTA-253N17.1, CTC-459F4.6, CTC-498M16.3, CYP4F35P, DCAF17, DDHD1, DDX5, DENND6A, DEPDC4, DHX36, DLX6, DPY19L3, DSEL, DUSP12, DYNAP, EEF1B2P8, EFCAB7, EIF1B, ELAVL2,
ELP2, EPM2AIP1, EXD2, EXOC3L2, EXOSC3, FAIM, FAM177A1, FGF13, FLRT3, FNBP1L, FNTA, FUNDC1, GBA1LP, GNAI3, GOLGA6L9, GPRASP1, GUSBP1, H3-3B, HDAC1P2, HNRNPA3P13, HNRNPH2, HNRNPMP1, HSPA13, HSPE1-MOB4, HYCC2,
IFNA20P, IFT81, IGFL4, IL1RAPL1, ITFG1, KATNAL2, KBTBD7, KCTD6, KIAA1549L, KICS2, KLHDC2, KLHL7, KLHL9, KRABD4, KRT17P5, KRT17P7, KRT18P11, LDHAL6CP, LINC00680, LL0XNC01-116E7.5, LRRC1, LRRC7, MDM2, MEGF11, MLLT11,
MORF4L1, MORF4L2, MRPL37P1, MSANTD3-TMEFF1, MTND4P9, NACAP7, NAE1, NDUFA5, NEMF, NFYB, NPAP1, NUCB2, NUDT10, NUDT21, OBI1, OCIAD1, ODR4, OR11A1, OR7E14P, OR8B7P, PAIP2, PAK5, PARP16, PDE4D, PDZD9,
PFN2, PHF10, PJA2, PKIA, PLXNA4, PMS1, PNPLA8, PPP1R15A, PPP2R5E, PRDM5, PRKG2, PTBP2, PTMAP1, PTP4A1, PWWP2A, RAB18, RAB2A, RABL3, RBM17P2, RBM17P3, REV3L, RGS7, RGSL1, RNF138, RO60,
RP1-7G5.5, RP11-1070B7.3, RP11-17M15.2, RP11-333E13.4, RP11-342L8.2, RP11-407P18.1, RP11-419N10.5, RP11-43D4.2, RP11-453N18.1, RP11-456J20.1, RP11-460E7.8, RP11-462B18.1, RP11-512F24.1, RP11-572F4.1, RP11-611O2.3, RP11-722G7.1, RP11-723O4.3, RP11-798K23.5, RP11-79D8.2, RP11-7G12.1, RP11-98D18.7, RP11-995C19.2, RP13-492C18.2, RP4-635E18.9, RPL12P24,
RPL12P41, RPL23AP30, RPL7P35, RPS24P7, RUNX1T1, SAMD13, SATB2, SDAD1, SDCBP, SEPTIN7, SESTD1, SETDB2, SETMAR, SHTN1, SKP1, SLAIN1, SLC16A14, SLC30A6, SLC37A3, SMN2, SNX5, SOX11, SPINK2, SRP54, SRP72P2,
SRP9, SRSF3, SRSF6, ST8SIA6, STMN1, SUB1, SUGT1, SUPV3L1, SYNC, TAF7, TBC1D15, TCEANC, TCF4, THSD7A, TIAM2, TMEM167A, TMEM216, TMEM263, TPI1P2, TPMTP2, TRIM13, TRIT1, TRMT11, TRMT9B, TSN,
TTC14, TXNL1, UBA6, UBE2D3, UNC79, USP11, USP38, USP47, VN1R51P, VTA1, WTAP, ZBED5, ZBTB41, ZDHHC15, ZDHHC8BP, ZEB2, ZFP1, ZFP69B, ZFP82, ZKSCAN8, ZMYM5, ZNF138, ZNF140, ZNF253, ZNF271P,
ZNF280D, ZNF285, ZNF292, ZNF300, ZNF391, ZNF451, ZNF454, ZNF461, ZNF484, ZNF519, ZNF529, ZNF559-ZNF177, ZNF586, ZNF667, ZNF681, ZNF682, ZNF700, ZNF702P, ZNF708, ZNF770, ZNF789, ZNF823, ZNF887P, ZNF91
